Organism: Homo sapiens
Source: Gene Ontology annotations
Aspect: cellular component
Evidence codes: IBA biological aspect of ancestor; IDA direct assay; IEA electronic annotation

Genes annotated directly (29):
- BMI1 (BMI1 proto-oncogene, polycomb ring finger): part of, IDA PMID:21282530; IDA PMID:26151332; IEA
- CBX2 (chromobox 2): part of, IDA PMID:21282530; IEA
- CBX4 (chromobox 4): part of, IDA PMID:21282530; IEA
- CBX6 (chromobox 6): part of, IDA PMID:21282530; IEA
- CBX7 (chromobox 7): part of, IDA PMID:21282530; IBA; IEA
- CBX8 (chromobox 8): part of, IDA PMID:21282530; IEA
- CSNK2A1 (casein kinase 2 alpha 1): colocalizes with, IDA PMID:21282530
- CSNK2A2 (casein kinase 2 alpha 2): colocalizes with, IDA PMID:21282530
- CSNK2B (casein kinase 2 beta): colocalizes with, IDA PMID:21282530
- EZH2 (enhancer of zeste 2 polycomb repressive complex 2 subunit): part of, IEA
- KDM2B (lysine demethylase 2B): part of, IDA PMID:16943429
- PCGF1 (polycomb group ring finger 1): part of, IDA PMID:16943429; IDA PMID:21282530; IDA PMID:26151332; IEA
- PCGF2 (polycomb group ring finger 2): part of, IDA PMID:21282530; IDA PMID:26151332
- PCGF3 (polycomb group ring finger 3): part of, IDA PMID:21282530; IEA
- PCGF5 (polycomb group ring finger 5): part of, IDA PMID:21282530; IEA
- PCGF6 (polycomb group ring finger 6): part of, IDA PMID:21282530; IDA PMID:26151332; IEA
- PHC1 (polyhomeotic homolog 1): part of, IDA PMID:21282530
- PHC2 (polyhomeotic homolog 2): part of, IDA PMID:21282530
- PHC3 (polyhomeotic homolog 3): part of, IDA PMID:21282530; IEA
- RING1 (ring finger protein 1): part of, IDA PMID:16943429; IDA PMID:21282530; IBA; IEA
- RNF2 (ring finger protein 2): part of, IDA PMID:16943429; IDA PMID:21282530; IBA; IEA
- RYBP (RING1 and YY1 binding protein): part of, IDA PMID:16943429
- SCML2 (Scm polycomb group protein like 2): part of, IDA PMID:21282530
- SKP1 (S-phase kinase associated protein 1): part of, IDA PMID:16943429
- SUZ12 (SUZ12 polycomb repressive complex 2 subunit): part of, IEA
- UBAP2L (ubiquitin associated protein 2 like): part of, IDA PMID:25185265; IBA
- YY1 (YY1 transcription factor): part of, IBA; IEA
- YY2 (YY2 transcription factor): part of, IBA
- ZFP42 (ZFP42 zinc finger protein): part of, IBA

Further genes annotated to more specific terms (30):
EPOP, ASXL1, LCOR, MGA, E2F6, MAX, HDAC2, BCORL1, SAMD11, DNMT3L, JARID2, ASXL3, TFDP1, L3MBTL2, AUTS2, PHF1, RBBP4, SAMD7, EZH1, ASXL2, EED, PHF19, MTF2, BAP1, SIRT1,
YAF2, AEBP2, TRIM37, BCOR, RBBP7

GO term: PcG protein complex
A chromatin-associated multiprotein complex containing Polycomb Group proteins. In Drosophila, Polycomb group proteins are involved in the long-term maintenance of gene repression, and PcG protein complexes associate with Polycomb group response elements (PREs) in target genes to regulate higher-order chromatin structure.
Identifier: GO:0031519
Synonyms: Polycomb Group protein complex
Parent terms: is a nuclear protein-containing complex
Child terms with annotated genes: ESC/E(Z) complex (17); PRC1 complex (33); PR-DUB complex (4)
